gluconeogenesis pathway
Homo sapiens, Rat Genome Database Pathway Ontology annotations

The gluconeogenic pathway involves the synthesis of glucose from noncarbohydrate precursors. They include the glycolysis products pyruvate and lactate, citric acid cycle intermediates and the carbon skeletons of many amino acids.

Identifier: PW:0000641
Parent terms: is a glycolysis/gluconeogenesis pathway; is a glucose biosynthesis pathway
Evidence codes: EXP inferred from experiment; IEA electronic annotation; ISO sequence orthology; TAS traceable author statement

Genes annotated directly (17):
- PC (pyruvate carboxylase): EXP from SMPDB; TAS PMID:18613815; ISO PMID:4353083; 1 more
- G6PC3 (glucose-6-phosphatase catalytic subunit 3): ISO PMID:11440903; ISO PMID:4303362; ISO PMID:4353083
- G6PC1 (glucose-6-phosphatase catalytic subunit 1): EXP from SMPDB; IEA from KEGG; ISO PMID:11440903; 2 more
- ALDOB (aldolase, fructose-bisphosphate B): TAS PMID:5251864; IEA from KEGG
- PGAM2 (phosphoglycerate mutase 2): EXP from SMPDB; TAS PMID:18092946; IEA from KEGG; 1 more
- ENO1 (enolase 1): EXP from SMPDB; IEA from KEGG; ISO PMID:2966075
- FBP2 (fructose-bisphosphatase 2): IEA from KEGG; ISO PMID:11440903; ISO PMID:4353083
- PGK1 (phosphoglycerate kinase 1): IEA from KEGG; ISO PMID:15720133; ISO PMID:3091090
- ALDOA (aldolase, fructose-bisphosphate A): EXP from SMPDB; TAS PMID:5251864; IEA from KEGG
- GOT2 (glutamic-oxaloacetic transaminase 2): ISO PMID:2966075
- PCK1 (phosphoenolpyruvate carboxykinase 1): EXP from SMPDB; TAS PMID:18613815; IEA from KEGG; 5 more
- GAPDH (glyceraldehyde-3-phosphate dehydrogenase): EXP from SMPDB; IEA from KEGG; ISO PMID:15720133
- PFKFB1 (6-phosphofructo-2-kinase/fructose-2,6-biphosphatase 1): TAS PMID:15170386
- PCK2 (phosphoenolpyruvate carboxykinase 2, mitochondrial): TAS PMID:18613815; IEA from KEGG; ISO PMID:11440903; 3 more
- ENO2 (enolase 2): IEA from KEGG; ISO PMID:15720133
- GOT1 (glutamic-oxaloacetic transaminase 1): ISO PMID:2966075
- FBP1 (fructose-bisphosphatase 1): EXP from SMPDB; IEA from KEGG; ISO PMID:11440903; 1 more

Genes annotated directly: EXP from SMPDB (6):
- MPC1 (mitochondrial pyruvate carrier 1)
- SLC25A11 (solute carrier family 25 member 11)
- SLC2A2 (solute carrier family 2 member 2)
- PANK1 (pantothenate kinase 1)
- MDH2 (malate dehydrogenase 2)
- SLC37A4 (solute carrier family 37 member 4)

Genes annotated directly: EXP from SMPDB; IEA from KEGG (8):
PGM1 TPI1 GPI HK2 GALM BPGM LDHAL6A PGAM1

Genes annotated directly: IEA from KEGG (44):
ACSS1, ACSS2, ADH1A, ADH1B, ADH1C, ADH4, ADH5, ADH6, ADH7, ADPGK, AKR1A1, ALDH1A3, ALDH1B1, ALDH2, ALDH3A1, ALDH3A2, ALDH3B1, ALDH3B2, ALDH7A1, ALDH9A1, ALDOC, DLAT, DLD, ENO3, G6PC2,
GAPDHS, GCK, HK1, HK3, HKDC1, LDHA, LDHAL6B, LDHB, LDHC, PDHA1, PDHA2, PDHB, PFKL, PFKM, PFKP, PGAM4, PGK2, PGM2, PKLR
